FERRIC PYROPHOSPHATE CITRATE
Homo sapiens, Probes & Drugs

Targets (4):
- FTH1 (ferritin heavy chain 1): binding agent
- FTL (ferritin light chain): binding agent
- HBA1 (hemoglobin subunit alpha 1): binding agent
- HBB (hemoglobin subunit beta): binding agent
